# cis-Golgi network membrane

Organism: Saccharomyces cerevisiae S288C
Source: Gene Ontology annotations
Aspect: cellular component
Evidence codes: IBA biological aspect of ancestor; IDA direct assay

The lipid bilayer surrounding any of the compartments that make up the cis-Golgi network.

Genes annotated directly (5):
- GRH1 (Grh1p): located in, IDA PMID:17261844
- YKT6 (palmitoyltransferase YKT6): located in, IDA PMID:40049413
- BET3 (TRAPP complex core subunit BET3): is active in, IBA | located in, IDA PMID:9564032
- BUG1 (Bug1p): located in, IDA PMID:17261844
- SVF1 (Svf1p): located in, IDA PMID:36897280

Complexes and other annotated entities (1):
- BUG1-GRH1 complex: located in, IDA PMID:17261844

Identifier: GO:0033106
Synonyms: cis Golgi network membrane
Parent terms: is a bounding membrane of organelle; part of cis-Golgi network
Child terms with annotated genes: COPII vesicles tethering complex (2)
